Organism: Schizosaccharomyces pombe
Source: PomBase single-locus phenotype annotations (part 3 of 3)

Genes whose perturbation gives this phenotype, continued:
- shd1: shd1delta (deletion, cell viability assay) PMID:34984977
- sib1: sib1delta (deletion, cell growth assay) PMID:37787768
- sib2: sib2delta (deletion, cell growth assay) PMID:37787768
- sif2 (Sad1-interacting factor 2): sif2delta (deletion, cell growth assay) PMID:37787768
- sif3: sif3delta (deletion, cell growth assay) PMID:37787768
- sil1: sil1delta (deletion, cell growth assay) PMID:37787768
- sip1: sip1delta (deletion, cell growth assay) PMID:37787768
- sir1: sir1delta (deletion, cell growth assay) PMID:37787768
- skb5: skb5delta (deletion, cell growth assay) PMID:37787768
- ski2: ski2delta (deletion, cell growth assay) PMID:37787768
- ski3: ski3delta (deletion, cell growth assay) PMID:37787768
- sls1: sls1delta (deletion, cell growth assay) PMID:37787768
- smp4: smp4delta (deletion, cell growth assay) PMID:37787768
- sno1: sno1delta (deletion, cell growth assay) PMID:37787768
- snt1 (Set3 complex SANT/Myb domain subunit Snt1): snt1delta (deletion, cell growth assay) PMID:37787768
- snt2: snt2delta (deletion, cell growth assay) PMID:37787768
- snx3: snx3delta (deletion, cell growth assay) PMID:37787768
- snx41: snx41delta (deletion, cell growth assay) PMID:37787768
- spa2: spa2delta (deletion, cell growth assay) PMID:37787768
- SPBC460.05: SPBC460.05delta (deletion, cell growth assay) PMID:37787768
- spc1: spc1delta (deletion, cell growth assay) PMID:37787768
- spc2: spc2delta (deletion, cell growth assay) PMID:37787768
- spc34: spc34delta (deletion, cell growth assay) PMID:37787768
- spd2 (ribonucleotide reductase (RNR) inhibitor family): spd2delta (deletion, cell growth assay) PMID:37787768
- spf1 (Set1C PHD finger subunit Spf1): spf1delta (deletion, cell growth assay) PMID:37787768
- spf38: spf38delta (deletion, cell growth assay) PMID:37787768
- spn1: spn1delta (deletion, cell growth assay) PMID:37787768
- spn2: spn2delta (deletion, cell growth assay) PMID:37787768
- spo2: spo2delta (deletion, cell growth assay) PMID:37787768
- spo5: spo5delta (deletion, cell growth assay) PMID:37787768
- SPOM_SPAC1002.07C: sat1delta (deletion, cell growth assay) PMID:37787768
- SPOM_SPAC1039.01: SPAC1039.01delta (deletion, cell growth assay) PMID:37787768
- SPOM_SPAC1039.02: efn2delta (deletion, cell growth assay) PMID:37787768
- SPOM_SPAC1039.08: soa1delta (deletion, cell growth assay) PMID:37787768
- SPOM_SPAC1093.07: SPAC1093.07delta (deletion, cell growth assay) PMID:37787768
- SPOM_SPAC11D3.17: SPAC11D3.17delta (deletion, cell growth assay) PMID:37787768
- SPOM_SPAC11D3.18C: SPAC11D3.18cdelta (deletion, cell growth assay) PMID:37787768
- SPOM_SPAC11D3.19: SPAC11D3.19delta (deletion, cell growth assay) PMID:37787768
- SPOM_SPAC11E3.10: SPAC11E3.10delta (deletion, cell growth assay) PMID:37787768
- SPOM_SPAC1296.01C: SPAC1296.01cdelta (deletion, cell growth assay) PMID:37787768
- SPOM_SPAC1399.06: SPAC1399.06delta (deletion, cell growth assay) PMID:37787768
- SPOM_SPAC13G6.13: SPAC13G6.13delta (deletion, cell growth assay) PMID:37787768
- SPOM_SPAC144.17C: SPAC144.17cdelta (deletion, cell growth assay) PMID:37787768
- SPOM_SPAC15E1.02C: SPAC15E1.02cdelta (deletion, cell growth assay) PMID:37787768
- SPOM_SPAC16A10.03C: SPAC16A10.03cdelta (deletion, cell growth assay) PMID:37787768
- SPOM_SPAC16E8.05C: SPAC16E8.05cdelta (deletion, cell growth assay) PMID:37787768
- SPOM_SPAC16E8.13: SPAC16E8.13delta (deletion, cell growth assay) PMID:37787768
- SPOM_SPAC17A2.07C: SPAC17A2.07cdelta (deletion, cell growth assay) PMID:37787768
- SPOM_SPAC186.07C: SPAC186.07cdelta (deletion, cell growth assay) PMID:37787768
- SPOM_SPAC1952.04C: SPAC1952.04cdelta (deletion, cell growth assay) PMID:37787768
- SPOM_SPAC1952.06C: SPAC1952.06cdelta (deletion, cell growth assay) PMID:37787768
- SPOM_SPAC1952.08C (pyridoxamine 5'-phosphate oxidase): SPAC1952.08cdelta (deletion, cell growth assay) PMID:37787768
- SPOM_SPAC1952.10C: SPAC1952.10cdelta (deletion, cell growth assay) PMID:37787768
- SPOM_SPAC1B2.06: SPAC1B2.06delta (deletion, cell growth assay) PMID:37787768
- SPOM_SPAC1B3.20: SPAC1B3.20delta (deletion, cell growth assay) PMID:37787768
- SPOM_SPAC1F12.10C: SPAC1F12.10cdelta (deletion, cell growth assay) PMID:37787768
- SPOM_SPAC1F7.10: SPAC1F7.10delta (deletion, cell growth assay) PMID:37787768
- SPOM_SPAC212.03: SPAC212.03delta (deletion, cell growth assay) PMID:37787768
- SPOM_SPAC22A12.14C: SPAC22A12.14cdelta (deletion, cell growth assay) PMID:37787768
- SPOM_SPAC22A12.17C (dehydrogenase): SPAC22A12.17cdelta (deletion, cell growth assay) PMID:37787768
- SPOM_SPAC23C11.06C: SPAC23C11.06cdelta (deletion, cell growth assay) PMID:37787768
- SPOM_SPAC23C4.09C: SPAC23C4.09cdelta (deletion, cell growth assay) PMID:34984977
- SPOM_SPAC23D3.13C: mon2delta (deletion, cell growth assay) PMID:37787768
- SPOM_SPAC24H6.10C: aro4delta (deletion, cell growth assay) PMID:37787768
- SPOM_SPAC24H6.13: SPAC24H6.13delta (deletion, cell growth assay) PMID:37787768
- SPOM_SPAC25B8.09: SPAC25B8.09delta (deletion, cell growth assay) PMID:37787768
- SPOM_SPAC26A3.11: SPAC26A3.11delta (deletion, cell growth assay) PMID:37787768
- SPOM_SPAC27E2.11C: SPAC27E2.11cdelta (deletion, cell growth assay) PMID:37787768
- SPOM_SPAC27E2.14: SPAC27E2.14delta (deletion, cell growth assay) PMID:37787768
- SPOM_SPAC29B12.11C: SPAC29B12.11cdelta (deletion, cell growth assay) PMID:37787768
- SPOM_SPAC29B12.13: SPAC29B12.13delta (deletion, cell growth assay) PMID:37787768
- SPOM_SPAC29B12.14C: SPAC29B12.14cdelta (deletion, cell growth assay) PMID:37787768
- SPOM_SPAC2C4.09: SPAC2C4.09delta (deletion, cell growth assay) PMID:37787768
- SPOM_SPAC2F3.07C: SPAC2F3.07cdelta (deletion, cell growth assay) PMID:37787768
- SPOM_SPAC2F3.18C: SPAC2F3.18cdelta (deletion, cell growth assay) PMID:37787768
- SPOM_SPAC2H10.04 (uncharacterized protein): SPAC2H10.04delta (deletion, cell growth assay) PMID:37787768
- SPOM_SPAC30D11.14C: SPAC30D11.14cdelta (deletion, cell growth assay) PMID:37787768
- SPOM_SPAC343.21: SPAC343.21delta (deletion, cell growth assay) PMID:37787768
- SPOM_SPAC3A11.11C: SPAC3A11.11cdelta (deletion, cell growth assay) PMID:37787768
- SPOM_SPAC3A12.08: SPAC3A12.08delta (deletion, cell growth assay) PMID:37787768
- SPOM_SPAC3C7.13C: SPAC3C7.13cdelta (deletion, cell growth assay) PMID:37787768
- SPOM_SPAC3H1.08C (uncharacterized protein): SPAC3H1.08cdelta (deletion, cell growth assay) PMID:37787768
- SPOM_SPAC458.02C: SPAC458.02cdelta (deletion, cell growth assay) PMID:37787768
- SPOM_SPAC4A8.06C: SPAC4A8.06cdelta (deletion, cell growth assay) PMID:37787768
- SPOM_SPAC4F10.16C: SPAC4F10.16cdelta (deletion, cell growth assay) PMID:37787768
- SPOM_SPAC4H3.01: SPAC4H3.01delta (deletion, cell growth assay) PMID:37787768
- SPOM_SPAC4H3.06: rss1delta (deletion, cell growth assay) PMID:37787768
- SPOM_SPAC4H3.17: SPAC4H3.17delta (deletion, cell growth assay) PMID:37787768
- SPOM_SPAC56E4.07 (N-acetyltransferase): SPAC56E4.07delta (deletion, cell growth assay) PMID:37787768
- SPOM_SPAC57A10.08C (carboxylic ester hydrolase): SPAC57A10.08cdelta (deletion, cell growth assay) PMID:37787768
- SPOM_SPAC607.07C: SPAC607.07cdelta (deletion, cell growth assay) PMID:37787768
- SPOM_SPAC637.03: SPAC637.03delta (deletion, cell growth assay) PMID:37787768
- SPOM_SPAC644.09: SPAC644.09delta (deletion, cell growth assay) PMID:37787768
- SPOM_SPAC664.13 (uncharacterized protein): SPAC664.13delta (deletion, cell growth assay) PMID:37787768
- SPOM_SPAC683.03 (uncharacterized protein): SPAC683.03delta (deletion, cell growth assay) PMID:37787768
- SPOM_SPAC688.16: SPAC688.16delta (deletion, cell growth assay) PMID:37787768
- SPOM_SPAC694.03: SPAC694.03delta (deletion, cell growth assay) PMID:37787768
- SPOM_SPAC6B12.04C: SPAC6B12.04cdelta (deletion, cell growth assay) PMID:37787768
- SPOM_SPAC6B12.14C: SPAC6B12.14cdelta (deletion, cell growth assay) PMID:37787768
- SPOM_SPAC6F6.19: sap34delta (deletion, cell growth assay) PMID:37787768
- SPOM_SPAC750.06C: SPAC750.06cdelta (deletion, cell growth assay) PMID:37787768
- SPOM_SPAC750.08C: SPAC750.08cdelta (deletion, cell growth assay) PMID:37787768
- SPOM_SPAC7D4.12C: SPAC7D4.12cdelta (deletion, cell growth assay) PMID:37787768
- SPOM_SPAC823.09C (threonine aspartase): SPAC823.09cdelta (deletion, cell growth assay) PMID:37787768
- SPOM_SPAC8C9.04: SPAC8C9.04delta (deletion, cell growth assay) PMID:37787768
- SPOM_SPAC8E11.05C: laa2delta (deletion, cell growth assay) PMID:37787768
- SPOM_SPAC8E11.06: SPAC8E11.06delta (deletion, cell growth assay) PMID:37787768
- SPOM_SPAC9.08C (steroid reductase): SPAC9.08cdelta (deletion, cell growth assay) PMID:37787768
- SPOM_SPAC922.04: SPAC922.04delta (deletion, cell growth assay) PMID:37787768
- SPOM_SPAC926.06C (leucine-rich repeat-containing protein): SPAC926.06cdelta (deletion, cell growth assay) PMID:37787768
- SPOM_SPAC977.03: SPAC977.03delta (deletion, cell growth assay) PMID:37787768
- SPOM_SPAC9E9.15: SPAC9E9.15delta (deletion, cell growth assay) PMID:37787768
- SPOM_SPAC9G1.07: SPAC9G1.07delta (deletion, cell growth assay) PMID:37787768
- SPOM_SPAC9G1.14: SPAC9G1.14delta (deletion, cell growth assay) PMID:37787768
- SPOM_SPACUNK4.17: SPACUNK4.17delta (deletion, cell growth assay) PMID:37787768
- SPOM_SPAP14E8.05C: SPAP14E8.05cdelta (deletion, cell growth assay) PMID:37787768
- SPOM_SPAP27G11.14C: SPAP27G11.14cdelta (deletion, cell growth assay) PMID:37787768
- SPOM_SPAPB18E9.04C: SPAPB18E9.04cdelta (deletion, cell growth assay) PMID:37787768
- SPOM_SPAPB24D3.02C (amino-acid permease): SPAPB24D3.02cdelta (deletion, cell growth assay) PMID:37787768
- SPOM_SPAPB24D3.07C: SPAPB24D3.07cdelta (deletion, cell growth assay) PMID:37787768
- SPOM_SPAPB2B4.07: SPAPB2B4.07delta (deletion, cell growth assay) PMID:37787768
- SPOM_SPAPB2C8.01: pfl10delta (deletion, cell growth assay) PMID:37787768
- SPOM_SPAPJ691.02: moh1delta (deletion, cell growth assay) PMID:37787768
- SPOM_SPBC1198.03C: SPBC1198.03cdelta (deletion, cell growth assay) PMID:37787768
- SPOM_SPBC11C11.01: SPBC11C11.01delta (deletion, cell growth assay) PMID:37787768
- SPOM_SPBC1289.14 (adducin): SPBC1289.14delta (deletion, cell growth assay) PMID:37787768
- SPOM_SPBC12C2.01C: SPBC12C2.01cdelta (deletion, cell growth assay) PMID:37787768
- SPOM_SPBC12C2.03C (methionine synthase reductase): SPBC12C2.03cdelta (deletion, cell growth assay) PMID:37787768
- SPOM_SPBC12D12.05C: SPBC12D12.05cdelta (deletion, cell growth assay) PMID:37787768
- SPOM_SPBC1347.09: SPBC1347.09delta (deletion, cell growth assay) PMID:37787768
- SPOM_SPBC1348.01: SPBC1348.01delta (deletion, cell growth assay) PMID:37787768
- SPOM_SPBC14F5.10C: SPBC14F5.10cdelta (deletion, cell growth assay) PMID:37787768
- SPOM_SPBC15C4.04C: SPBC15C4.04cdelta (deletion, cell growth assay) PMID:37787768
- SPOM_SPBC1683.04: ghf3delta (deletion, cell growth assay) PMID:37787768
- SPOM_SPBC1685.04: SPBC1685.04delta (deletion, cell growth assay) PMID:37787768
- SPOM_SPBC16A3.02C: SPBC16A3.02cdelta (deletion, cell growth assay) PMID:37787768
- SPOM_SPBC16A3.14: SPBC16A3.14delta (deletion, cell growth assay) PMID:37787768
- SPOM_SPBC16G5.17: SPBC16G5.17delta (deletion, cell growth assay) PMID:37787768
- SPOM_SPBC1703.13C: mir1delta (deletion, cell growth assay) PMID:37787768
- SPOM_SPBC17A3.06: SPBC17A3.06delta (deletion, cell growth assay) PMID:37787768
- SPOM_SPBC1861.05: SPBC1861.05delta (deletion, cell growth assay) PMID:37787768
- SPOM_SPBC18E5.01 (cycloisomerase 2 family protein): SPBC18E5.01delta (deletion, cell growth assay) PMID:37787768
- SPOM_SPBC18E5.08: SPBC18E5.08delta (deletion, cell growth assay) PMID:37787768
- SPOM_SPBC18H10.09: SPBC18H10.09delta (deletion, cell growth assay) PMID:37787768
- SPOM_SPBC19C7.04C: gsr1delta (deletion, cell growth assay) PMID:37787768
- SPOM_SPBC19C7.11: SPBC19C7.11delta (deletion, cell growth assay) PMID:37787768
- SPOM_SPBC1E8.02: SPBC1E8.02delta (deletion, cell growth assay) PMID:37787768
- SPOM_SPBC21.03C: SPBC21.03cdelta (deletion, cell growth assay) PMID:34984977; SPBC21.03cdelta (deletion, cell growth assay) PMID:37787768
- SPOM_SPBC215.11C: SPBC215.11cdelta (deletion, cell growth assay) PMID:37787768
- SPOM_SPBC21B10.08C: SPBC21B10.08cdelta (deletion, cell growth assay) PMID:37787768
- SPOM_SPBC21C3.12C: SPBC21C3.12cdelta (deletion, cell growth assay) PMID:37787768
- SPOM_SPBC21C3.15C: SPBC21C3.15cdelta (deletion, cell growth assay) PMID:37787768
- SPOM_SPBC23G7.10C: SPBC23G7.10cdelta (deletion, cell growth assay) PMID:37787768
- SPOM_SPBC27B12.07: SPBC27B12.07delta (deletion, cell growth assay) PMID:37787768
- SPOM_SPBC28E12.02 (BICC1 family RNA-binding protein): SPBC28E12.02delta (deletion, cell growth assay) PMID:37787768
- SPOM_SPBC2G5.01: SPBC2G5.01delta (deletion, cell growth assay) PMID:37787768
- SPOM_SPBC336.16: SPBC336.16delta (deletion, cell growth assay) PMID:37787768
- SPOM_SPBC337.11 (peptidase): SPBC337.11delta (deletion, cell growth assay) PMID:37787768
- SPOM_SPBC36.11: SPBC36.11delta (deletion, cell growth assay) PMID:37787768
- SPOM_SPBC3B8.06 (uncharacterized protein): SPBC3B8.06delta (deletion, cell growth assay) PMID:37787768
- SPOM_SPBC3B8.08 (uncharacterized protein): SPBC3B8.08delta (deletion, cell growth assay) PMID:37787768
- SPOM_SPBC3E7.11C: SPBC3E7.11cdelta (deletion, cell growth assay) PMID:37787768
- SPOM_SPBC428.10: SPBC428.10delta (deletion, cell growth assay) PMID:37787768
- SPOM_SPBC530.02: SPBC530.02delta (deletion, cell growth assay) PMID:37787768
- SPOM_SPBC530.11C: SPBC530.11cdelta (deletion, cell growth assay) PMID:37787768
- SPOM_SPBC557.02C: SPBC557.02cdelta (deletion, cell growth assay) PMID:37787768
- SPOM_SPBC557.05: SPBC557.05delta (deletion, cell growth assay) PMID:37787768
- SPOM_SPBC651.07: SPBC651.07delta (deletion, cell growth assay) PMID:37787768
- SPOM_SPBC660.17C (uncharacterized protein): SPBC660.17cdelta (deletion, cell growth assay) PMID:37787768
- SPOM_SPBC685.08: SPBC685.08delta (deletion, cell growth assay) PMID:37787768
- SPOM_SPBC713.07C: SPBC713.07cdelta (deletion, cell growth assay) PMID:37787768
- SPOM_SPBC887.02: SPBC887.02delta (deletion, cell growth assay) PMID:37787768
- SPOM_SPBC8E4.05C: SPBC8E4.05cdelta (deletion, cell growth assay) PMID:37787768
- SPOM_SPBC947.06C: SPBC947.06cdelta (deletion, cell growth assay) PMID:37787768
- SPOM_SPBC9B6.11C: SPBC9B6.11cdelta (deletion, cell growth assay) PMID:37787768
- SPOM_SPBCPT2R1.02: SPBCPT2R1.02delta (deletion, cell growth assay) PMID:37787768
- SPOM_SPBP22H7.04: mrx15delta (deletion, cell growth assay) PMID:37787768
- SPOM_SPBP35G2.17: SPBP35G2.17delta (deletion, cell growth assay) PMID:37787768
- SPOM_SPBP4H10.18C: SPBP4H10.18cdelta (deletion, cell growth assay) PMID:37787768
- SPOM_SPBP8B7.31: SPBP8B7.31delta (deletion, cell growth assay) PMID:37787768
- SPOM_SPBPB10D8.02C: SPBPB10D8.02cdelta (deletion, cell growth assay) PMID:37787768
- SPOM_SPBPB10D8.04C (transporter): ssu1delta (deletion, cell growth assay) PMID:37787768
- SPOM_SPBPB10D8.05C: ssu2delta (deletion, cell growth assay) PMID:37787768
- SPOM_SPBPB10D8.06C: ssu3delta (deletion, cell growth assay) PMID:37787768
- SPOM_SPBPB10D8.07C: ssu4delta (deletion, cell growth assay) PMID:37787768
- SPOM_SPBPB21E7.05 (uncharacterized protein): SPBPB21E7.05delta (deletion, cell growth assay) PMID:37787768
- SPOM_SPBPJ4664.05: aig1delta (deletion, cell growth assay) PMID:37787768
- SPOM_SPCC1020.13C: SPCC1020.13cdelta (deletion, cell growth assay) PMID:37787768
- SPOM_SPCC1183.02: SPCC1183.02delta (deletion, cell growth assay) PMID:37787768
- SPOM_SPCC1235.17: SPCC1235.17delta (deletion, cell growth assay) PMID:37787768
- SPOM_SPCC1235.18: SPCC1235.18delta (deletion, cell growth assay) PMID:37787768
- SPOM_SPCC126.01C: SPCC126.01cdelta (deletion, cell growth assay) PMID:37787768
- SPOM_SPCC126.08C (lectin family glycoprotein receptor): SPCC126.08cdelta (deletion, cell growth assay) PMID:37787768
- SPOM_SPCC1322.09: SPCC1322.09delta (deletion, cell growth assay) PMID:37787768
- SPOM_SPCC1450.12: SPCC1450.12delta (deletion, cell growth assay) PMID:37787768
- SPOM_SPCC1494.08C: SPCC1494.08cdelta (deletion, cell growth assay) PMID:37787768
- SPOM_SPCC1620.13: SPCC1620.13delta (deletion, cell growth assay) PMID:37787768
- SPOM_SPCC16C4.04: pex26delta (deletion, cell growth assay) PMID:37787768
- SPOM_SPCC1739.08C: SPCC1739.08cdelta (deletion, cell growth assay) PMID:37787768
- SPOM_SPCC18.03: SPCC18.03delta (deletion, cell growth assay) PMID:37787768
- SPOM_SPCC18.10: SPCC18.10delta (deletion, cell growth assay) PMID:37787768
- SPOM_SPCC1840.07C: SPCC1840.07cdelta (deletion, cell growth assay) PMID:37787768
- SPOM_SPCC18B5.05C: SPCC18B5.05cdelta (deletion, cell growth assay) PMID:37787768
- SPOM_SPCC24B10.18: SPCC24B10.18delta (deletion, cell growth assay) PMID:37787768
- SPOM_SPCC297.05: SPCC297.05delta (deletion, cell growth assay) PMID:37787768
- SPOM_SPCC297.06C: SPCC297.06cdelta (deletion, cell growth assay) PMID:37787768
- SPOM_SPCC306.07C: SPCC306.07cdelta (deletion, cell growth assay) PMID:37787768
- SPOM_SPCC320.03: rgt1delta (deletion, cell growth assay) PMID:37787768
- SPOM_SPCC320.05: sul3delta (deletion, cell growth assay) PMID:37787768
- SPOM_SPCC338.18: SPCC338.18delta (deletion, cell growth assay) PMID:37787768
- SPOM_SPCC417.03: SPCC417.03delta (deletion, cell growth assay) PMID:37787768
- SPOM_SPCC417.09C: sdr1delta (deletion, cell growth assay) PMID:37787768
- SPOM_SPCC4G3.12C: SPCC4G3.12cdelta (deletion, cell viability assay) PMID:34984977
- SPOM_SPCC553.12C: SPCC553.12cdelta (deletion, cell growth assay) PMID:37787768
- SPOM_SPCC594.04C (steroid oxidoreductase superfamily protein): SPCC594.04cdelta (deletion, cell growth assay) PMID:37787768
- SPOM_SPCC613.03: ssp120delta (deletion, cell growth assay) PMID:37787768
- SPOM_SPCC622.14: SPCC622.14delta (deletion, cell growth assay) PMID:37787768
- SPOM_SPCC663.08C: SPCC663.08cdelta (deletion, cell growth assay) PMID:37787768
- SPOM_SPCC663.15C: SPCC663.15cdelta (deletion, cell growth assay) PMID:37787768
- SPOM_SPCC70.04C: npr1delta (deletion, cell growth assay) PMID:37787768
- SPOM_SPCC737.04: SPCC737.04delta (deletion, cell growth assay) PMID:37787768
- SPOM_SPCC737.05: SPCC737.05delta (deletion, cell growth assay) PMID:37787768
- SPOM_SPCC757.05C: dug2delta (deletion, cell growth assay) PMID:37787768
- SPOM_SPCC757.13: SPCC757.13delta (deletion, cell growth assay) PMID:37787768
- SPOM_SPCC794.15: SPCC794.15delta (deletion, cell growth assay) PMID:37787768
- SPOM_SPCC825.01: SPCC825.01delta (deletion, cell growth assay) PMID:37787768
- SPOM_SPCC965.09: SPCC965.09delta (deletion, cell growth assay) PMID:37787768
- SPOM_SPCC965.10: SPCC965.10delta (deletion, cell growth assay) PMID:37787768
- SPOM_SPCC965.13: SPCC965.13delta (deletion, cell growth assay) PMID:37787768
- SPOM_SPNCRNA.1154: SPNCRNA.1154+ (wild_type, Overexpression, cell growth assay) PMID:34984977
- SPOM_SPNCRNA.1249: SPNCRNA.1249+ (wild_type, Overexpression, cell growth assay) PMID:34984977
- SPOM_SPNCRNA.1559: SPNCRNA.1559(365-735) (partial_nucleotide_deletion, Overexpression, cell growth assay) PMID:34984977
- SPOM_SPNCRNA.1562: SPNCRNA.1562+ (wild_type, Overexpression, cell growth assay) PMID:34984977
- SPOM_SPNCRNA.1670: SPNCRNA.1670+ (wild_type, Overexpression, cell growth assay) PMID:34984977
- SPOM_SPNCRNA.189: SPNCRNA.189delta (deletion, cell growth assay) PMID:34984977
- SPOM_SPNCRNA.348: SPNCRNA.348+ (wild_type, Overexpression, cell growth assay) PMID:34984977
- SPOM_SPNCRNA.383: SPNCRNA.383+ (wild_type, Overexpression, cell growth assay) PMID:34984977
- SPOM_SPNCRNA.414 (ncRNA): SPNCRNA.414+ (wild_type, Overexpression, cell growth assay) PMID:34984977
- SPOM_SPNCRNA.421: SPNCRNA.421+ (wild_type, Overexpression, cell growth assay) PMID:34984977
- SPOM_SPNCRNA.463: SPNCRNA.463+ (wild_type, Overexpression, cell growth assay) PMID:34984977
- SPOM_SPNCRNA.93 (ncRNA): SPNCRNA.93delta (deletion, cell growth assay) PMID:34984977
- SPOM_SPNCRNA.942: SPNCRNA.942+ (wild_type, Overexpression, cell growth assay) PMID:34984977
- spt6: spt6delta (deletion, cell growth assay) PMID:37787768
- sqs1: sqs1delta (deletion, cell growth assay) PMID:37787768
- sqs2: sqs2delta (deletion, cell growth assay) PMID:37787768
- srb10: srb10delta (deletion, cell growth assay) PMID:15821139
- srb11: srb11delta (deletion, cell growth assay) PMID:37787768
- sre2 (membrane-tethered transcription factor): sre2delta (deletion, cell growth assay) PMID:37787768
- srk1: srk1delta (deletion, cell growth assay) PMID:15821139; srk1delta (deletion, cell growth assay) PMID:37787768
- srp14: srp14delta (deletion, cell growth assay) PMID:37787768
- srp40: srp40delta (deletion, cell growth assay) PMID:37787768
- srs2: srs2delta (deletion, cell growth assay) PMID:37787768
- srx1: srx1delta (deletion, cell growth assay) PMID:37787768
- ssb3 (DNA replication factor A subunit Ssb3): ssb3delta (deletion, cell growth assay) PMID:37787768
- ssm4 (dynactin microtubule-binding subunit, p150-Glued Ssm4): ssm4delta (deletion, cell growth assay) PMID:37787768
- ssn6: ssn6delta (deletion, cell growth assay) PMID:37787768
- ssp2: ssp2delta (deletion, cell growth assay) PMID:37787768
- ssr4: ssr4delta (deletion, cell growth assay) PMID:37787768
- sst4: sst4delta (deletion, cell growth assay) PMID:37787768
- stc1: stc1delta (deletion, cell growth assay) PMID:37787768
- ste24: ste24delta (deletion, cell growth assay) PMID:37787768
- sti1: sti1delta (deletion, cell growth assay) PMID:37787768
- sty1: sty1delta (deletion, cell growth assay) PMID:15821139; sty1delta (deletion, cell growth assay) PMID:37787768
- sub1: sub1delta (deletion, cell growth assay) PMID:37787768
- sul1: sul1delta (deletion, cell growth assay) PMID:37787768
- sur2: sur2delta (deletion, cell growth assay) PMID:37787768
- sus1 (SAGA complex deubiquitinating submodule subunit, TREX complex subunit Sus1): sus1delta (deletion, cell growth assay) PMID:37787768
- sut1: sut1delta (deletion, cell growth assay) PMID:37787768
- svp26: svp26delta (deletion, cell growth assay) PMID:37787768
- swd1: swd1delta (deletion, cell growth assay) PMID:37787768
- swi1: swi1delta (deletion, cell growth assay) PMID:37787768
- swi2: swi2delta (deletion, cell growth assay) PMID:37787768
- tae1: tae1delta (deletion, cell growth assay) PMID:37787768
- tah18: tah18delta (deletion, cell growth assay) PMID:37787768
- tam6: dmo2delta (deletion, cell growth assay) PMID:37787768
- tas3: tas3delta (deletion, cell growth assay) PMID:37787768
- tco1: tco1delta (deletion, cell growth assay) PMID:37787768
- tco89: tco89delta (deletion, cell growth assay) PMID:37787768
- tda3: btn3delta (deletion, cell growth assay) PMID:37787768
- tdh1: tdh1delta (deletion, cell growth assay) PMID:37787768
- tea2 (kinesin family plus-end directed microtubule motor Tea2): tea2delta (deletion, cell growth assay) PMID:37787768
- ted1 (phosphoprotein phosphatase): ted1delta (deletion, cell growth assay) PMID:37787768
- tel1: tel1delta (deletion, cell growth assay) PMID:37787768
- tfb6: tfb6delta (deletion, cell growth assay) PMID:37787768
- tfx1: tfx1delta (deletion, cell growth assay) PMID:37787768
- thi4: thi4delta (deletion, cell growth assay) PMID:37787768
- thi7: thi7delta (deletion, cell growth assay) PMID:37787768
- tho5: tho5delta (deletion, cell growth assay) PMID:37787768
- tho7: tho7delta (deletion, cell growth assay) PMID:37787768
- tht1 (nuclear membrane protein Tht1): tht1delta (deletion, cell growth assay) PMID:37787768
- tif213: tif213delta (deletion, cell growth assay) PMID:37787768
- tim13: tim13delta (deletion, cell growth assay) PMID:37787768
- tip1: tip1delta (deletion, cell growth assay) PMID:37787768
- tit1: tit1delta (deletion, cell growth assay) PMID:37787768
- tlc4: tlc4delta (deletion, cell growth assay) PMID:37787768
- tls1: tls1delta (deletion, cell growth assay) PMID:37787768
- tma22: tma22delta (deletion, cell growth assay) PMID:37787768
- tma23: tma23delta (deletion, cell growth assay) PMID:37787768
- toe1: toe1delta (deletion, cell growth assay) PMID:37787768
- tom5: tom5delta (deletion, cell growth assay) PMID:37787768
- top1: top1delta (deletion, cell growth assay) PMID:37787768
- tor1: tor1delta (deletion, cell growth assay) PMID:37787768
- tos4: tos4delta (deletion, cell growth assay) PMID:37787768
- tpp1: tpp1delta (deletion, cell viability assay) PMID:34984977; tpp1delta (deletion, cell growth assay) PMID:37787768
- tpp2: tpp2delta (deletion, cell growth assay) PMID:37787768
- tps1: tps1delta (deletion, cell growth assay) PMID:37787768
- tps3: tps3delta (deletion, cell growth assay) PMID:37787768
- tri1: tri1delta (deletion, cell growth assay) PMID:37787768
- trm10: trm10delta (deletion, cell growth assay) PMID:37787768
- trm2: trm2delta (deletion, cell growth assay) PMID:37787768
- trm8: trm8delta (deletion, cell growth assay) PMID:37787768
- trm9: trm9delta (deletion, cell growth assay) PMID:37787768
- trs8502: trs8502delta (deletion, cell growth assay) PMID:37787768
- tsp0: tsp0delta (deletion, cell growth assay) PMID:37787768
- tsr401: tsr401delta (deletion, cell growth assay) PMID:37787768
- tts1: tts1delta (deletion, cell growth assay) PMID:37787768
- tup11: tup11delta (deletion, cell growth assay) PMID:37787768
- tvp23: tvp23delta (deletion, cell growth assay) PMID:37787768
- txc1: txc1delta (deletion, cell growth assay) PMID:37787768
- tyw3: tyw3delta (deletion, cell growth assay) PMID:37787768
- uba2: uba2delta (deletion, cell growth assay) PMID:37787768
- ubc12: ubc12delta (deletion, cell growth assay) PMID:37787768
- ubc13: ubc13delta (deletion, cell growth assay) PMID:37787768
- ubp11 (ubiquitin hydrolase Ubp11): ubp11delta (deletion, cell growth assay) PMID:37787768
- ubp15: ubp15delta (deletion, cell growth assay) PMID:37787768
- ubp16: ubp16delta (deletion, cell growth assay) PMID:37787768
- ubp2: ubp2delta (deletion, cell growth assay) PMID:37787768
- ubp4: ubp4delta (deletion, cell growth assay) PMID:37787768
- ubr1: ubr1delta (deletion, cell growth assay) PMID:37787768
- ubx2: ubx2delta (deletion, cell growth assay) PMID:37787768
- ubx4: ubx4delta (deletion, cell growth assay) PMID:37787768
- uga1: uga1delta (deletion, cell growth assay) PMID:37787768
- ulp2: ulp2delta (deletion, cell growth assay) PMID:37787768
- upf1: upf1delta (deletion, cell growth assay) PMID:37787768
- ups2 (phosphatidic acid transfer protein Ups2): ups2delta (deletion, cell growth assay) PMID:37787768
- ura1: ura1delta (deletion, cell growth assay) PMID:37787768
- ura2 (dihydroorotase Ura2): ura2delta (deletion, cell growth assay) PMID:37787768
- ura5: ura5delta (deletion, cell growth assay) PMID:37787768
- ure6: ure6delta (deletion, cell growth assay) PMID:37787768
- ure7: ure7delta (deletion, cell growth assay) PMID:37787768
- uri1: uri1delta (deletion, cell growth assay) PMID:37787768
- usp102: usp102delta (deletion, cell growth assay) PMID:37787768
- utp20: utp20delta (deletion, cell growth assay) PMID:37787768
- uvi15: uvi15delta (deletion, cell growth assay) PMID:37787768
- vac7: vac7delta (deletion, cell growth assay) PMID:37787768
- vgl1: vgl1delta (deletion, cell growth assay) PMID:37787768
- vhc1: vhc1delta (deletion, cell growth assay) PMID:37787768
- vip1: vip1delta (deletion, cell growth assay) PMID:37787768
- vps1: vps1delta (deletion, cell growth assay) PMID:37787768
- vps10: vps10delta (deletion, cell growth assay) PMID:37787768
- vps11: vps11delta (deletion, cell growth assay) PMID:37787768
- vps15: vps15delta (deletion, cell growth assay) PMID:15821139
- vps17: vps17delta (deletion, cell growth assay) PMID:37787768
- vps20: vps20delta (deletion, cell growth assay) PMID:37787768
- vps25: vps25delta (deletion, cell growth assay) PMID:37787768
- vps26: vps26delta (deletion, cell growth assay) PMID:37787768
- vps28: vps28delta (deletion, cell growth assay) PMID:37787768
- vps35: vps35delta (deletion, cell growth assay) PMID:37787768
- vps4: vps4delta (deletion, cell growth assay) PMID:37787768
- vps41: vps41delta (deletion, cell growth assay) PMID:37787768
- vps66: vps66delta (deletion, cell growth assay) PMID:37787768
- vps68: vps68delta (deletion, cell growth assay) PMID:37787768
- vps71: vps71delta (deletion, cell growth assay) PMID:37787768
- vps8: vps8delta (deletion, cell growth assay) PMID:37787768
- vps901: vps901delta (deletion, cell growth assay) PMID:37787768
- vsb1: vsb1delta (deletion, cell growth assay) PMID:37787768
- vsl1 (SNARE protein Vam7): vsl1delta (deletion, cell growth assay) PMID:37787768
- vta1 (Vts1 family protein): vta1delta (deletion, cell growth assay) PMID:37787768
- wbp4: wbp4delta (deletion, cell growth assay) PMID:37787768
- wdr44: wdr44delta (deletion, cell growth assay) PMID:37787768
- wdr7: wdr7delta (deletion, cell growth assay) PMID:37787768
- wdr83: wdr83delta (deletion, cell growth assay) PMID:37787768
- wee1: wee1delta (deletion, cell growth assay) PMID:37787768
- win1: win1delta (deletion, cell growth assay) PMID:37787768
- wis1: wis1delta (deletion, cell growth assay) PMID:37787768
- wis4: wis4delta (deletion, cell growth assay) PMID:15821139
- wsp1: wsp1delta (deletion, cell growth assay) PMID:37787768
- wss2: wss2delta (deletion, cell growth assay) PMID:37787768
- wtf7: wtf7delta (deletion, cell growth assay) PMID:37787768
- xap5: xap5delta (deletion, cell growth assay) PMID:37787768
- yam8: yam8delta (deletion, cell growth assay) PMID:37787768
- yap18: yap18delta (deletion, cell growth assay) PMID:37787768
- yip3: yip3delta (deletion, cell growth assay) PMID:37787768
- yip5: yip5delta (deletion, cell growth assay) PMID:37787768
- yme1: yme1delta (deletion, cell growth assay) PMID:37787768
- ymr1: ymr1delta (deletion, cell growth assay) PMID:37787768
- ynd1: ynd1delta (deletion, cell growth assay) PMID:37787768
- yos9: yos9delta (deletion, cell growth assay) PMID:37787768
- ypa2: ypa2delta (deletion, cell growth assay) PMID:37787768
- ypf1: ypf1delta (deletion, cell growth assay) PMID:37787768
- yta12: yta12delta (deletion, cell growth assay) PMID:37787768
- zng1: zng1delta (deletion, cell growth assay) PMID:37787768
- zrt1: zrt1delta (deletion, cell growth assay) PMID:37787768

Phenotype: sensitive to egtazic acid
A phenotype observed in the vegetative growth phase of the life cycle in which cells show increased sensitivity to egtazic acid. Cells stop growing (and may die) at a concentration of egtazic acid that allows wild type cells to grow.
Identifier: FYPO:0007931
Parent terms: is a increased sensitivity to chemical during vegetative growth
